Set: MAP3K4
Species: Homo sapiens
Database: Harmonizome dataset Pathway Commons Protein-Protein Interactions
Description: mitogen-activated protein kinase kinase kinase 4. The central core of each mitogen-activated protein kinase (MAPK) pathway is a conserved cascade of 3 protein kinases: an activated MAPK kinase kinase (MAPKKK) phosphorylates and activates a specific MAPK kinase (MAPKK), which then activates a specific MAPK. While the ERK MAPKs are activated by mitogenic stimulation, the CSBP2 and JNK MAPKs are activated by environmental stresses such as osmotic shock, UV irradiation, wound stress, and inflammatory factors. This gene encodes a MAPKKK, the MEKK4 protein, also called MTK1. This protein contains a protein kinase catalytic domain at the C terminus. The N-terminal nonkinase domain may contain a regulatory domain. Expression of MEKK4 in mammalian cells activated the CSBP2 and JNK MAPK pathways, but not the ERK pathway. In vitro kinase studies indicated that recombinant MEKK4 can specifically phosphorylate and activate PRKMK6 and SERK1, MAPKKs that activate CSBP2 and JNK, respectively but cannot phosphorylate PRKMK1, an MAPKK that activates ERKs. MEKK4 is a major mediator of environmental stresses that activate the CSBP2 MAPK pathway, and a minor mediator of the JNK pathway. Several alternatively spliced transcripts encoding distinct isoforms have been described. [provided by RefSeq, May 2014] (NCBI Entrez Gene Database, 4216)
Link: http://www.ncbi.nlm.nih.gov/gene/4216
Set type: interacting protein
Association: protein-protein associations from low-throughput or high-throughput protein-protein interaction data
Measurement: association by data aggregation

Genes (222):
SRC, TAOK1, ANP32A, ATP5F1C, EPHB2, MAPK6, PLK4, MLLT1, MELK, CAMK2G, PTPN11, NEK9, LYN, EIF2AK1, MAP2K4, PTPN6, CSNK2A2, TAOK3, TNFRSF14, ACVR1B, STK16, PKN1, HIPK1, BTK, ZFP36,
TUBA1B, ACTB, WEE1, SLK, SIK2, PTK2, ALPK3, MTOR, PRKCD, AHRR, MARK4, BRAF, GADD45B, ATP5F1B, CDC42, TNIK, GSK3A, PRKD2, AP2M1, MAPK13, PTPN18, TYK2, SACK1A, DOK2, ACOX3,
GFPT1, SEC16A, MAPK10, NRAS, EIF2AK4, PAK4, TPR, MAP4K2, CLK1, EPHA7, MAP2K1, SPEG, NEK11, MAPK3, HNF4A, AAK1, MAP3K3, PRKAB2, CDK5, GRAMD1A, RUNX2, ACVR2B, HRNR, BUB1B, CAMK2D,
CNTRL, JAK2, RIPK2, SYK, AZI2, ULK3, PDHA1, HNRNPU, CDK12, DCTPP1, DOK1, FER, NTRK1, RPS6KA3, PIP4K2C, NCK2, MARK3, ABL2, CAD, YES1, COQ8A, PDPK1, ABL1, TESK2, AP2A1,
MARK1, MAP2K2, MNAT1, CSNK2B, AP2B1, LIMK1, SSB, ACTN4, EPHB1, GADD45G, ARAF, PRKCB, TBKBP1, HRAS, MARK2, ACVR1, PTK2B, LSM14A, NQO2, INPPL1, MAPK14, HCK, LIMK2, ATAD3B, DCK,
CCNH, CDK7, ADK, DIXDC1, EPHB4, PRKAA1, TMEM94, DYRK1A, GADD45A, MAPK1, CSNK1G3, FGFR1, AURKB, RPS6KA1, TMX1, ATF2, FLNB, CSK, CSNK1D, RAC3, PKN3, ADCK1, BMPR1A, ALK, HSP90AB1,
UBA52, EIF3J, CDK1, PRKCQ, RAC1, MAPK8, G3BP1, FYN, ANXA2, GAPVD1, DDR1, MYC, SIK3, CDK9, RAC2, PKMYT1, PRKAB1, GSK3B, MAP4K5, CSNK1E, SHC1, AURKA, TTN, NLK, BCR,
ADAM28, MAPK9, CAMKK2, UBC, TAF1, RPS6KA2, TEC, YWHAZ, PRKDC, FRYL, TRAF4, BRD3, BRD4, MAP2K3, TBK1, GAK, AXIN1, PDE4A, C2CD5, KIT, MAP2K7, ALDOA, PRKCA, TNK2, AFF4,
CHUK, BMP2K, CDK2, MAP3K2, TANK, CSNK2A1, SH3KBP1, ANAPC5, MAP3K11, SRRM2, KRAS, JAK1, TGFBR1, CDK13, CSNK1A1, ANAPC7, TNK1, MAP3K1, RACGAP1, CAMK2B, MAP2K6, ATP5F1A
